Organism: Homo sapiens
Source: Probes & Drugs

Targets (4):
- CYP2C9 (cytochrome P450 family 2 subfamily C member 9): biochemical pActivity 5.85
- CYP3A4 (cytochrome P450 family 3 subfamily A member 4): biochemical pActivity 6.2
- KMT2A (lysine methyltransferase 2A): biochemical pActivity 4.6
- MEN1 (menin 1): biochemical pActivity 4.6

Compound: PD233177
